Gene list: inegative
Species: Homo sapiens
Database: Harmonizome dataset GeneRIF Biological Term Annotations
Set type: biological term
Association: gene-biological term associations from literature-supported statements describing functions of genes
Measurement: association by literature curation

Genes (7):
CD244 HLA-E HLA-G IFNG SLAMF6 SLAMF7 ULBP2
